Organism: Homo sapiens
Source: Comparative Toxicogenomics Database

Marker or mechanism genes (17):
- ACE (angiotensin I converting enzyme): PMID 17196621
- ADORA2A (adenosine A2a receptor): PMID 20799992
- AKT1 (AKT serine/threonine kinase 1): PMID 21041608
- CAMK2B (calcium/calmodulin dependent protein kinase II beta): PMID 17603807
- ESR1 (estrogen receptor 1): PMID 19386276
- GRM2 (glutamate metabotropic receptor 2): PMID 20211215
- GSTP1 (glutathione S-transferase pi 1): PMID 15729709
- HTR1A (5-hydroxytryptamine receptor 1A): PMID 19747927
- HTR6 (5-hydroxytryptamine receptor 6): PMID 20705401
- NPY1R (neuropeptide Y receptor Y1): PMID 19566775
- OPRM1 (opioid receptor mu 1): PMID 16402083
- PHB1 (prohibitin 1): PMID 18504422
- PICK1 (protein interacting with PRKCA 1): PMID 17606663
- RGS9 (regulator of G protein signaling 9): PMID 17318883
- SLC6A3 (solute carrier family 6 member 3): PMID 12931138
- SNCA (synuclein alpha): PMID 15542733
- SOD2 (superoxide dismutase 2): PMID 16807759

Disease: Psychoses, Substance-Induced
Identifier: MESH:D011605
